lactate transmembrane transporter activity (GO:0015129)
Homo sapiens, miEAA, GO Annotations indirect mature

microRNAs (182):
hsa-miR-1202, hsa-miR-1236-3p, hsa-miR-124-3p, hsa-miR-1267, hsa-miR-128-3p, hsa-miR-129-5p, hsa-miR-130b-5p, hsa-miR-1343-3p, hsa-miR-1470, hsa-miR-181b-2-3p, hsa-miR-181b-3p, hsa-miR-188-5p, hsa-miR-190a-3p, hsa-miR-1914-3p, hsa-miR-192-5p, hsa-miR-1972, hsa-miR-205-5p, hsa-miR-20a-3p, hsa-miR-215-5p, hsa-miR-216a-3p, hsa-miR-2276-5p, hsa-miR-23b-3p, hsa-miR-27a-3p, hsa-miR-27b-3p, hsa-miR-29a-3p,
hsa-miR-29b-3p, hsa-miR-29c-3p, hsa-miR-302a-5p, hsa-miR-302c-5p, hsa-miR-30a-3p, hsa-miR-30d-3p, hsa-miR-30e-3p, hsa-miR-3117-5p, hsa-miR-3124-3p, hsa-miR-3148, hsa-miR-3194-3p, hsa-miR-320a-3p, hsa-miR-329-5p, hsa-miR-33a-3p, hsa-miR-33a-5p, hsa-miR-33b-5p, hsa-miR-3529-5p, hsa-miR-3663-3p, hsa-miR-367-5p, hsa-miR-3672, hsa-miR-3680-3p, hsa-miR-3681-3p, hsa-miR-3714, hsa-miR-374a-5p, hsa-miR-374b-5p,
hsa-miR-376a-2-5p, hsa-miR-376a-3p, hsa-miR-376a-5p, hsa-miR-377-5p, hsa-miR-379-5p, hsa-miR-380-5p, hsa-miR-3910, hsa-miR-3936, hsa-miR-3942-3p, hsa-miR-3972, hsa-miR-3978, hsa-miR-425-5p, hsa-miR-4268, hsa-miR-4287, hsa-miR-4294, hsa-miR-4307, hsa-miR-431-5p, hsa-miR-4324, hsa-miR-4420, hsa-miR-4423-3p, hsa-miR-4423-5p, hsa-miR-4438, hsa-miR-4446-5p, hsa-miR-4448, hsa-miR-4451,
hsa-miR-4464, hsa-miR-4469, hsa-miR-4503, hsa-miR-4650-3p, hsa-miR-4659a-3p, hsa-miR-4659b-3p, hsa-miR-4662a-3p, hsa-miR-4667-3p, hsa-miR-4685-3p, hsa-miR-4719, hsa-miR-4729, hsa-miR-4733-5p, hsa-miR-4748, hsa-miR-4755-3p, hsa-miR-4755-5p, hsa-miR-4768-5p, hsa-miR-4778-3p, hsa-miR-484, hsa-miR-488-3p, hsa-miR-496, hsa-miR-5002-5p, hsa-miR-5003-3p, hsa-miR-5006-3p, hsa-miR-5006-5p, hsa-miR-5011-5p,
hsa-miR-505-3p, hsa-miR-506-3p, hsa-miR-506-5p, hsa-miR-5100, hsa-miR-513a-5p, hsa-miR-5194, hsa-miR-548a-3p, hsa-miR-548ae-3p, hsa-miR-548ah-3p, hsa-miR-548aj-3p, hsa-miR-548am-3p, hsa-miR-548aq-3p, hsa-miR-548ar-3p, hsa-miR-548az-3p, hsa-miR-548e-3p, hsa-miR-548f-3p, hsa-miR-548j-3p, hsa-miR-548m, hsa-miR-548x-3p, hsa-miR-552-5p, hsa-miR-5582-3p, hsa-miR-5582-5p, hsa-miR-563, hsa-miR-5681a, hsa-miR-5691,
hsa-miR-5696, hsa-miR-576-5p, hsa-miR-579-3p, hsa-miR-605-5p, hsa-miR-6074, hsa-miR-6086, hsa-miR-6124, hsa-miR-615-3p, hsa-miR-627-3p, hsa-miR-642a-5p, hsa-miR-6501-5p, hsa-miR-6504-3p, hsa-miR-6515-3p, hsa-miR-653-3p, hsa-miR-655-5p, hsa-miR-656-3p, hsa-miR-664b-3p, hsa-miR-6730-5p, hsa-miR-6738-5p, hsa-miR-6741-3p, hsa-miR-6742-3p, hsa-miR-6761-5p, hsa-miR-6772-3p, hsa-miR-6783-3p, hsa-miR-6792-5p,
hsa-miR-6805-3p, hsa-miR-6809-3p, hsa-miR-6814-5p, hsa-miR-6815-3p, hsa-miR-6817-3p, hsa-miR-6833-3p, hsa-miR-6845-3p, hsa-miR-6852-5p, hsa-miR-6864-3p, hsa-miR-6866-3p, hsa-miR-6867-3p, hsa-miR-6873-3p, hsa-miR-6875-3p, hsa-miR-6883-3p, hsa-miR-6890-3p, hsa-miR-6892-3p, hsa-miR-7109-3p, hsa-miR-7110-3p, hsa-miR-7113-3p, hsa-miR-7151-3p, hsa-miR-7154-5p, hsa-miR-7162-3p, hsa-miR-744-3p, hsa-miR-759, hsa-miR-7850-5p,
hsa-miR-8055, hsa-miR-8060, hsa-miR-890, hsa-miR-892c-5p, hsa-miR-924, hsa-miR-936, hsa-miR-939-3p
